hepatocellular carcinoma (part 2 of 4)
Rattus norvegicus, Rat Genome Database disease ontology annotations

A liver carcinoma that has material basis in undifferentiated hepatocytes and located in the liver.

Identifier: DOID:684
Synonyms: adult liver cancer; adult liver cancers; HCC; hepatocellular cancer; hepatocellular cancers; hepatocellular carcinomas
Parent terms: is a adenocarcinoma; is a liver carcinoma
Child terms with annotated genes: childhood hepatocellular carcinoma (1); Ruijs-Aalfs syndrome (1); fibrolamellar carcinoma (4); hepatocellular clear cell carcinoma (5); aflatoxins-related hepatocellular carcinoma (2); Hepatoblastoma Caused By Somatic Mutation (2)
Evidence codes: IAGP association of genotype and phenotype; IDA direct assay; IEP expression pattern; IGI genetic interaction; IMP mutant phenotype; ISO sequence orthology; ISS sequence or structural similarity

Genes annotated directly, continued:
- Slc5a5: ISO from CTD PMID:15347726
- Slc22a22: ISO from ClinVar; ISO from CTD PMID:28284560
- Gnas: ISO from ClinVar PMID:11093740
- Tnf: ISO PMID:26890368; ISO from CTD PMID:27022031 | disease progression, ISO PMID:26569409
- RT1-Ha: ISO from ClinVar; ISO PMID:20165882
- Kif1b: ISO from ClinVar PMID:25741868 | severity, ISO PMID:26217094 | susceptibility, ISO PMID:27122668
- Efhc1: ISO from ClinVar PMID:25741868
- Sfrp1: ISO from CTD PMID:28284560
- Dlgap5: ISO from CTD PMID:28284560
- mt-Nd5: IEP PMID:2507335; ISO from CTD PMID:2507335
- Dock8: ISO from ClinVar PMID:24033266
- Btg2 (BTG anti-proliferation factor 2): ISO from CTD PMID:18393292
- Vhl (von Hippel-Lindau tumor suppressor): disease progression, ISO PMID:31321740
- Ccnb1: ISO from CTD PMID:28284560
- Sema3c: ISO from ClinVar PMID:25741868
- Lipc: ISO from ClinVar PMID:25741868
- Kif18a: ISO from CTD PMID:28284560
- Parp1: ISO from ClinVar; ISO from CTD PMID:18695907
- Itga4: ISO from ClinVar PMID:25741868
- Aldh18a1: ISO from ClinVar PMID:28492532
- Pparg (peroxisome proliferator-activated receptor gamma): ISO from CTD PMID:16374840 | severity, ISO PMID:27451128
- Socs2: ISO from CTD PMID:28284560
- Acacb: ISO from ClinVar PMID:28492532
- Trappc9: ISO from ClinVar PMID:25741868
- Srpx: ISO from CTD PMID:28284560
- Mir27a: severity, ISO PMID:29143999 | treatment, ISO PMID:30083261
- Tst: ISO from CTD PMID:21472284
- Cd2ap: ISO from ClinVar PMID:25741868
- Nme1: ISO from CTD PMID:21472284
- Ccl9: ISO PMID:26569409
- Dcn: ISO from CTD PMID:28284560
- Cdc25c: ISO from ClinVar; ISO from CTD PMID:28284560
- Col3a1: ISO from ClinVar PMID:22001912
- Cxcl14: ISO from CTD PMID:28284560
- Cenpw: ISO from CTD PMID:28284560
- Srpk2: ISO from ClinVar PMID:25741868
- Ggt1: ISO from ClinVar; ISO PMID:10572675 | disease progression, ISO PMID:11940314; ISO PMID:27793641
- Col13a1: ISO from ClinVar PMID:28492532
- Fgf3: ISO from CTD PMID:25822088
- Rspo3: ISO from ClinVar; ISO from CTD PMID:28284560
- Angptl6 (angiopoietin-like 6): ISO from CTD PMID:28284560
- Nrg1 (neuregulin 1): ISO PMID:27514687 | disease progression, ISO PMID:17393520
- Nos2: treatment, IEP PMID:25999787
- Gjb2: IDA PMID:17295234; ISO from ClinVar PMID:12792423
- Gba3: ISO from CTD PMID:28284560
- Asph: ISO from ClinVar PMID:25741868
- Cyp2e1: ISO from CTD PMID:15162526; ISO PMID:20364586; ISO PMID:29765251
- Nefh: ISO from ClinVar PMID:25741868
- Mfsd2a (MFSD2 lysolipid transporter A, lysophospholipid): ISO from CTD PMID:28284560
- Wrn: ISO from ClinVar PMID:10069711
- C6h14orf180: ISO from CTD PMID:28284560
- Igfals: ISO from CTD PMID:28284560
- Asns: IEP PMID:10081
- Elmod3: ISO from ClinVar PMID:25741868
- Ddr1: ISO PMID:33173221 | severity, ISO PMID:33173221
- Col5a2: ISO from ClinVar PMID:28492532
- Pkmyt1: ISO from ClinVar; ISO from CTD PMID:28284560
- Klf4: ISO from ClinVar | disease progression, ISO PMID:22677193 | treatment, ISO PMID:22677193
- Lifr (LIF receptor subunit alpha): ISO from ClinVar; ISO from CTD PMID:28284560
- Cd68: severity, ISO PMID:28656201
- Mir136: exacerbates, ISO PMID:28849100
- Jag1: ISO from ClinVar; ISO PMID:30660174
- Xpo5: severity, ISO PMID:24676133
- Il2 (interleukin 2): treatment, ISO PMID:10933975; ISO PMID:9449371
- Ccdc88c: ISO from ClinVar PMID:18414213
- Rnf43: exacerbates, ISO PMID:23136185
- Eno1: ISO from ClinVar; ISO from CTD PMID:21472284
- Gstm1: ISO from ClinVar; ISO PMID:20683151; ISO from CTD PMID:7892276 | susceptibility, ISO PMID:11859714
- Golm1: ISO from ClinVar; ISO PMID:21140449 | severity, ISO PMID:21443671
- Faslg: ISO PMID:11274632
- Ap2s1: ISO from ClinVar PMID:24033266
- Kras: ISO from CTD PMID:11286481; ISO PMID:29275358 | induces, IAGP PMID:8446626
- Lep (leptin): severity, IEP PMID:18573568 | susceptibility, IAGP PMID:28452232
- Spock1: ISO from ClinVar | ameliorates, ISO PMID:30710422
- Afp: ISO from ClinVar; ISO from CTD PMID:15276417; ISO PMID:22392353 | disease progression, ISO PMID:25968302; ISO PMID:28611981 | severity, ISO PMID:22147961 | treatment, IEP PMID:25999787
- Fras1: ISO from ClinVar PMID:25741868
- Jak2: ISO PMID:22821478; ISO PMID:31393852 | ameliorates, ISO PMID:28100771 | exacerbates, ISO PMID:22392353 | severity, IEP PMID:25420511 | treatment, IDA PMID:29486150
- Lepr: ISO from ClinVar | susceptibility, ISO PMID:23090836
- Cib1: ISO from ClinVar PMID:25741868
- Capn5 (calpain 5): ISO from ClinVar PMID:25741868
- Nod2: ISO from ClinVar PMID:11875755
- Kif21a: ISO from ClinVar PMID:25741868
- Ppp1r9a: onset, IEP PMID:20935162
- Mat1a: ISO from CTD PMID:12060674
- Phlda1: ISO from CTD PMID:28284560
- Il1rn: ISO from CTD PMID:28284560
- Gpm6a: ISO from CTD PMID:28284560
- Tonsl: ISO from ClinVar; ISO from CTD PMID:28284560
- Cdca5: ISO from CTD PMID:28284560
- Cux1: ISO from ClinVar; ISO PMID:30561038
- Sf3b1: ISO from ClinVar; ISO PMID:29954402 | disease progression, ISO PMID:33038489 | treatment, ISO PMID:33038489
- Bub1b: ISO from CTD PMID:28284560
- Abl1: ISO PMID:32171747
- Mad2l1 (mitotic arrest deficient 2 like 1): ISO from ClinVar; ISO from CTD PMID:28284560
- Acly: ISO from ClinVar; ISO from CTD PMID:21147110
- Rig1 (RNA sensor RIG-1): ISO from ClinVar PMID:25741868
- Polg: susceptibility, IAGP PMID:28457473
- Mir23a: ISO PMID:22318941
- Rpgr: ISO from ClinVar PMID:28492532
- Lama1: ISO from ClinVar PMID:25741868
- Ppp1r1a: ISO from CTD PMID:15010824
- Epo: disease progression, ISO PMID:35693827
- Arrb2: treatment, IEP PMID:33841550
- Gpr158: ISO from ClinVar; ISO from CTD PMID:28284560
- Clec1b: ISO from CTD PMID:28284560
- Axin2: ISO from ClinVar; ISO PMID:11809809
- Bhmt2 (betaine-homocysteine S-methyltransferase 2): severity, ISO PMID:30901224
- Mir212: ameliorates, ISO PMID:25965836 | disease progression, ISO PMID:25965836
- Dsn1: disease progression, ISO PMID:30136646
- Sod1: ISO from CTD PMID:33010264
- Dipk2b: ISO from CTD PMID:28284560
- Fbxo11: ISO from ClinVar | exacerbates, ISO PMID:29518611
- Ercc2: ISO from ClinVar | disease progression, ISO PMID:28927037 | susceptibility, ISO PMID:19919686; ISO PMID:25531380; ISO PMID:28598207
- Hnrnpa2b1: IEP PMID:23633480; ISO from ClinVar; ISO PMID:20604928
- Ssx1 (SSX family member 1): ISO from CTD PMID:28284560
- Aldh2: ISO from ClinVar | severity, ISO PMID:28027570 | susceptibility, ISO PMID:12940444; ISO PMID:18439068; ISO PMID:1916152; 4 more
- Plk1: ISO from CTD PMID:28284560
- Gins1: ISO from CTD PMID:28284560
- Slc25a29: ISO from ClinVar PMID:25741868
- Dmgdh: ISO from ClinVar PMID:25741868 | disease progression, ISO PMID:30901224
- Pik3r2: treatment, IEP PMID:25999787
- Hoxa13: ISO from CTD PMID:28284560
- Iqgap1: ISO from CTD PMID:20977743
- Bmi1: treatment, ISO PMID:26919246
- Tns2: ISO from ClinVar PMID:28492532
- Svil: ISO from ClinVar PMID:25741868
- Vps33a (VPS33A core subunit of CORVET and HOPS complexes): ISO from ClinVar PMID:25741868
- Card11: ISO from ClinVar PMID:25741868
- Wdr36: ISO from ClinVar PMID:25741868
- Tep1: ISO from ClinVar | disease progression, ISO PMID:23907815 | susceptibility, ISO PMID:27305982
- Anxa4 (annexin A4): ISO from CTD PMID:21472284
- Arid1a: ISO from ClinVar; ISO from CTD PMID:22561517; ISO PMID:25975202; 1 more | exacerbates, ISO PMID:26569409; ISO PMID:29136504 | treatment, ISO PMID:29113912
- Mir615: ISO from CTD PMID:22819824
- Anln: ISO from CTD PMID:28284560
- Mapk1: ISO PMID:27468214
- Slc26a3: ISO from ClinVar PMID:28492532
- Nr0b2: ISO from CTD PMID:23811326
- Pex1: ISO from ClinVar PMID:25741868
- Marco: ISO from CTD PMID:28284560
- Il21: ISO PMID:25892873
- Gpx1: ISO PMID:16510607 | severity, ISO PMID:26990426 | susceptibility, ISO PMID:19929244
- Trim24 (tripartite motif-containing 24): ISO from CTD PMID:18026104
- Slc35d1: ISO from ClinVar PMID:25741868
- G6pd: IEP PMID:25473368 | disease progression, ISO PMID:35693827
- Dtl: ISO from CTD PMID:28284560
- Foxa1: disease progression, ISO PMID:25965836 | sexual dimorphism, ISO PMID:29208003 | susceptibility, ISO PMID:31400761
- Spp1 (secreted phosphoprotein 1): ISO PMID:16047475 | disease progression, ISO PMID:35693827
- Samd11: ISO from ClinVar PMID:25741868
- Idh2: disease progression, ISO PMID:24716838
- Espl1: ISO from ClinVar PMID:25741868
- Map3k1: exacerbates, ISO PMID:31310010
- Wdr62: ISO from CTD PMID:28284560
- Mro: ISO from CTD PMID:28284560
- Asl: ISO from ClinVar | disease progression, ISO PMID:30901224
- Mapk14: exacerbates, ISO PMID:23271722 | treatment, ISO PMID:25216638
- Col4a2: ISO from ClinVar PMID:22209247
- Dmxl2: ISO from ClinVar PMID:25741868
- Ereg: ISO from CTD PMID:35776891
- Spop: exacerbates, ISO PMID:26156804; ISO PMID:33209975
- Loxl3: ISO from CTD PMID:35841383
- Aars2: ISO from ClinVar PMID:28492532
- Cdt1: ISO from CTD PMID:28284560
- Nfe2l2: ISO from CTD PMID:22561517; ISO PMID:31546024
- Gnao1 (G protein subunit alpha o1): ISO from CTD PMID:28284560
- Cdc14a: ISO from ClinVar PMID:24033266
- Abcc3: IEP PMID:25842354; ISO from ClinVar
- Cenpa: ISO from ClinVar; ISO PMID:21956590; ISO from CTD PMID:28284560
- Lrp1b: ISO from ClinVar | exacerbates, ISO PMID:33324588; ISO PMID:33391418
- Lss: ISO from ClinVar PMID:17576681
- Stmn1: ISO from CTD PMID:28284560 | disease progression, ISO PMID:28982915
- Rcan1: ISO from CTD PMID:28284560
- Ca9: ISO PMID:29900055
- Cenpm (centromere protein M): ISO from CTD PMID:28284560
- Cntnap4: ISO from ClinVar; ISO from CTD PMID:28284560
- Casp8: ISO from CTD; ISO from OMIM; ISO from ClinVar PMID:25741868 | severity, ISO PMID:28643196 | treatment, IEP PMID:29133031
- Icam1 (intercellular adhesion molecule 1): severity, ISO PMID:26109813
- Prdx2: ISO from CTD PMID:21472284
- Ccnf: ISO from ClinVar PMID:25741868; ISO from CTD PMID:28284560
- Shh: ISO from CTD PMID:26189965
- Il1rap: ISO from CTD PMID:28284560
- Prex2: ISO PMID:28000796; ISO PMID:31776854 | exacerbates, ISO PMID:25151370; ISO PMID:28205209
- Fam180a: ISO from CTD PMID:28284560
- Pdk4: ISO from CTD PMID:28003426
- Ar (androgen receptor): ISO from CTD PMID:18639551
- Mir127: ISO PMID:24854842
- Dtnbp1: ISO from ClinVar PMID:25741868
- Csmd1: ISO from ClinVar; ISO from CTD PMID:28284560
- Ift122 (intraflagellar transport 122): ISO from ClinVar PMID:25741868
- Pkhd1: ISO from ClinVar PMID:16876319
- Mmp14: ISO from CTD PMID:33010264
- Cyp2b3: ISO from ClinVar; ISO from CTD PMID:28284560
- Hdac4: ISO from ClinVar; ISO PMID:21837748
- Adamts10 (ADAM metallopeptidase with thrombospondin type 1 motif, 10): ISO from ClinVar PMID:25741868
- Ccbe1: ISO from CTD PMID:28284560
- Sting1: ISO from ClinVar PMID:25741868
- Nuf2: ISO from ClinVar; ISO from CTD PMID:28284560 | disease progression, ISO PMID:31933938 | treatment, ISO PMID:30653265
- E2f8: ISO from CTD PMID:28284560
- Mt2: ISO from CTD PMID:17363595
- Vav1: IEP PMID:2064726
- Ncaph: ISO from ClinVar; ISO from CTD PMID:28284560
- Tatdn1: ISO from ClinVar; ISO from CTD PMID:21472284
- Fam98c: ISO from ClinVar PMID:28492532
- Yars1: ISO from ClinVar PMID:28492532
- Chd1l: ISO from ClinVar PMID:28492532
- Ins1: ISO from CTD PMID:28284560
- Akt1: ISO from CTD PMID:32045588 | exacerbates, ISO PMID:37460115 | treatment, IEP PMID:25999787; IEP PMID:31801250
- Cdca8: ISO from ClinVar; ISO from CTD PMID:28284560 | disease progression, ISO PMID:35693827
- Rnf6: disease progression, ISO PMID:30496760
- Cast: ISO from ClinVar PMID:28492532
- Lrp10: ISO from ClinVar PMID:25741868
- Cyp2c79: ISO from ClinVar; ISO from CTD PMID:28284560
- Tlr4: ISO from ClinVar; ISO from CTD PMID:27022031; ISO PMID:28578348 | susceptibility, ISO PMID:21559380; ISO PMID:25179842
- Nf2: ISO PMID:27289045; ISO PMID:29130106 | disease progression, ISO PMID:26443326
- Itih4: ISO from ClinVar | disease progression, ISO PMID:24836184
- Apc: ISO from CTD; ISO from OMIM; ISO from ClinVar PMID:10083733; 3 more
- Lrba: ISO from ClinVar PMID:25741868
- Pik3cd: ISO from ClinVar PMID:25741868
- Ccl3: ISO from CTD PMID:16284949
- Uroc1 (urocanate hydratase 1): ISO from ClinVar; ISO from CTD PMID:28284560
- Plod3: ISO from ClinVar; ISO PMID:29059470 | treatment, ISO PMID:29059470
- Flvcr1 (FLVCR choline and heme transporter 1): ISO from ClinVar; ISO from CTD PMID:28284560
- Mybl2 (MYB proto-oncogene like 2): ISO from CTD PMID:28284560
- Hif1a: disease progression, ISO PMID:26078356; ISO PMID:31321740 | treatment, IMP PMID:19335982
- Jak1: ISO from ClinVar; ISO PMID:23788652
- Gpc3: ISO from CTD PMID:16698587; ISO PMID:25449037; ISO PMID:28801286 | disease progression, ISO PMID:21438004; ISO PMID:22883669 | exacerbates, ISO PMID:27286460 | severity, ISO PMID:19496787; ISO PMID:23558072 | treatment, IMP PMID:25449037
- Asf1b: ISO from CTD PMID:28284560
- Pamr1: ISO from CTD PMID:28284560
- Recql: ISO PMID:18422747 | disease progression, ISO PMID:18422747
- Fdft1: ISO from CTD PMID:21147110
- Rbm10: disease progression, ISO PMID:32572914
- Eps8l3: ISO from CTD PMID:28284560
- Il18r1: ISO PMID:26893476
- Gckr: ISO from ClinVar PMID:28492532
- Pitx1: ISO from CTD PMID:28284560
- Zfhx3: ISO from ClinVar | disease progression, ISO PMID:20534899 | severity, ISO PMID:32277050
- Lig1: ISO from ClinVar PMID:24033266
- Mbl2: ISO PMID:27557564 | severity, ISO PMID:21733090 | susceptibility, ISO PMID:25787238; ISO PMID:26857650; ISO PMID:27298104
- Uhrf1: ISO from ClinVar; ISO from CTD PMID:28284560
- Srsf1: IEP PMID:23633480
- Hmgb2: ISO from CTD PMID:20851854
- Prkdc: ISO from ClinVar PMID:25741868
- Fbxl18: ISO from CTD PMID:28284560
- Slit2: ISO from CTD PMID:19100240
- Mutyh: ISO from ClinVar PMID:25741868
- Myo15a: ISO from ClinVar PMID:25741868
- Notch3: ISO from CTD PMID:28284560
- Wrap53: ISO PMID:26551349
- Mtr: ISO from ClinVar PMID:25741868
- Add1: ISO from ClinVar; ISO from CTD PMID:19363144
- Depdc1b (DEP domain containing 1B): ISO from ClinVar; ISO from CTD PMID:28284560
- Dbh: ISO from CTD PMID:28284560
- Fhit: IDA PMID:12112319; ISO from ClinVar
- Hnrnph1: ISO PMID:23633480
- Eif3h: ISO from ClinVar; ISO from CTD PMID:14578863
- Abca4: ISO from ClinVar PMID:10090887
- Nr1h4: ISO from ClinVar; ISO PMID:23213087; ISO from CTD PMID:23811326; 3 more
- Pgm2: ISO from ClinVar PMID:25741868
- Rnd3: ISO from CTD PMID:28284560
- Zc3h12d: ISO from CTD PMID:34545456
- Pc: ISO from ClinVar PMID:25741868
- Rad52: onset, ISO PMID:31719794 | susceptibility, ISO PMID:24729511
- Il6st (interleukin 6 cytokine family signal transducer): IEP PMID:15780071; ISO from ClinVar
- Serpina7: ISO from ClinVar PMID:28492532
- Slc26a6: ISO from ClinVar; ISO from CTD PMID:28284560
- Ghr (growth hormone receptor): ISO from ClinVar; ISO from CTD PMID:28284560
- Arid3a: ISO from ClinVar; ISO from CTD PMID:35179300
- Celsr3: ISO from CTD PMID:28284560
- Ndufv3: ISO from ClinVar PMID:24033266
- Tp73: ISO from ClinVar; ISO PMID:14760085; ISO PMID:19664633; 1 more | exacerbates, ISO PMID:27359056 | treatment, ISO PMID:25371988
- Trip13: ISO from CTD PMID:28284560
- Fth1: IEP PMID:9054589
- Slc22a1: ISO from CTD PMID:28284560
- Mir146a: sexual dimorphism, ISO PMID:18711148 | susceptibility, ISO PMID:24615520; ISO PMID:24816919
- Ccnd1: ISO from CTD PMID:12029619; ISO PMID:28100771 | susceptibility, ISO PMID:25851350
- Mmp2: ISO from CTD PMID:20084675
- Cops5: ISO from ClinVar; ISO from CTD PMID:20698225 | severity, ISO PMID:26606000
- Mir125a: ISO PMID:30257386 | severity, ISO PMID:29951066 | treatment, ISO PMID:30257386
- Ret: severity, ISO PMID:28350084
- Mpo: ISO from CTD PMID:19731237 | disease progression, ISO PMID:21907168 | susceptibility, ISO PMID:19731237
- Fbp1: ISO from CTD PMID:22039417
- Hnrnpl: ISO from ClinVar; ISO PMID:24125732
- Csk: IEP PMID:9918913
- Fes: exacerbates, ISO PMID:31038805
- Tlr7: ISO from ClinVar; ISO from CTD PMID:24990399
- Prdx6 (peroxiredoxin 6): ISO from ClinVar; ISO from CTD PMID:21472284
- Vps45: ISO from ClinVar PMID:25741868
- Kdm6a: ISO from ClinVar | ameliorates, ISO PMID:32765772
- Ins2: ISO PMID:33132693
- Fbln1: ISO from ClinVar PMID:25741868
- Pigt: ISO from ClinVar PMID:25741868
- Rps6ka3: ISO from ClinVar; ISO from CTD PMID:22561517
- Cpt2: ISO from ClinVar PMID:10090476
- Pik3r1: treatment, IEP PMID:25999787; IEP PMID:31801250
- Copb2: ISO from ClinVar PMID:28492532
- Zap70: ISO from ClinVar PMID:28492532
- Ogdh (oxoglutarate dehydrogenase): ISO from ClinVar PMID:28492532
- Mcm10: ISO from ClinVar; ISO from CTD PMID:28284560
- Sf3b4 (splicing factor 3B subunit 4): IEP PMID:29059470; ISO PMID:29059470; ISO PMID:30391496 | severity, ISO PMID:30391496 | treatment, ISO PMID:29059470
- Spag9: ISO PMID:29344208
- Mthfd2: IEP PMID:3878730; ISO from ClinVar
- Mme: IEP PMID:8302012; ISO from ClinVar PMID:25741868
- Sord: ISO from ClinVar PMID:25741868
- Sos1: ISO from ClinVar PMID:16199547
- Fanca: ISO from ClinVar PMID:15643609
- Pigg: ISO from ClinVar PMID:25741868
- Nr1h2: ISO from ClinVar; ISO from CTD PMID:21147110
- Slc25a19: ISO from ClinVar PMID:25741868
- Msh5: ISO from CTD PMID:28284560
- Apoe: ISO from ClinVar; ISO PMID:21644509
- Cdk4: ISO from ClinVar; ISO from CTD PMID:26189965 | treatment, IEP PMID:33841550
- Serpina1: ISO from ClinVar PMID:10194472; ISO from CTD PMID:21472284
- Slc7a5: IEP PMID:7532544 | ameliorates, ISO PMID:26389641 | disease progression, ISO PMID:23696029; ISO PMID:26389641
- Havcr1: ISO from ClinVar | disease progression, ISO PMID:35693827
- Ccdc50: ISO from ClinVar PMID:24033266
- Zfyve26: ISO from ClinVar PMID:25741868
- Tnik: disease progression, ISO PMID:25160513
- Pdgfrl: ISO from CTD; ISO from ClinVar; ISO from OMIM
- Mcm2: ISO from CTD PMID:28284560
- Mcm7 (minichromosome maintenance complex component 7): ISO from ClinVar; ISO PMID:27298561
- Cenpu: ISO from CTD PMID:28284560
- Gtse1: ISO from CTD PMID:28284560
- Calml3: severity, ISO PMID:29445139
- Ace (angiotensin I converting enzyme): ISO from CTD PMID:16328049 | susceptibility, ISO PMID:25208933
- Xpo1: ameliorates, ISO PMID:25030088 | exacerbates, ISO PMID:31371628 | treatment, IDA PMID:27013579
- Hira: ISO from ClinVar PMID:28492532
- Bub1: ISO from CTD PMID:28284560
- Arhgap11a: ISO from CTD PMID:28284560
- Il6: ISO from ClinVar; ISO from CTD PMID:17615358 | disease progression, ISO PMID:26569409 | treatment, IEP PMID:29486150; ISO PMID:27368337
- Mocs1: ISO from ClinVar PMID:25741868
- Mogat2 (monoacylglycerol O-acyltransferase 2): ISO from CTD PMID:28284560
- Havcr2 (hepatitis A virus cellular receptor 2): disease progression, ISO PMID:27034168
- Irak2: ISO from ClinVar PMID:25741868
- Kat2b: ISO from ClinVar PMID:25741868 | severity, ISO PMID:23643089
- Taf1: ISO from ClinVar PMID:25741868
- Mt1-ps3: ISO from CTD PMID:28284560
- Clptm1l: ISO from ClinVar | disease progression, ISO PMID:29042796 | susceptibility, ISO PMID:25339005
- Arhgap44: exacerbates, ISO PMID:31136984
- Cc2d2a (coiled-coil and C2 domain containing 2A): ISO from ClinVar PMID:28492532
- Nnmt: ISO from CTD PMID:28284560
- Mir106b: IEP PMID:25894380; IEP PMID:28958640 | disease progression, IEP PMID:28611524; ISO PMID:27298561 | severity, IEP PMID:31406464
- Tcf19: ISO from ClinVar; ISO from CTD PMID:28284560
- Gnaz: ISO from CTD PMID:28284560
- Lpar1: IDA PMID:19000703; ISO from ClinVar
- Dynlrb2: ISO PMID:11750132
- Ctla4: ISO PMID:28648905 | susceptibility, ISO PMID:23432218
- Map2k2: IEP PMID:9397988; ISO from ClinVar | exacerbates, ISO PMID:33553243
- Tsc2: ISO from ClinVar | severity, IEP PMID:24119083
- Lamb2 (laminin subunit beta 2): ISO from ClinVar PMID:20556798
- Kdm5b: ISO from ClinVar PMID:25741868
- Bbs2: ISO from ClinVar PMID:25741868
- Pik3cb: ISO from ClinVar | treatment, IEP PMID:25999787
- Aco2: ISO from ClinVar; ISO from CTD PMID:21472284
- Ube2c (ubiquitin-conjugating enzyme E2C): ISO from CTD PMID:28284560
- Mir23b: ISO PMID:28036298
- Mtbp: ISO from CTD PMID:29765550
- Egf: ISO from ClinVar; ISO from CTD PMID:9029167 | susceptibility, ISO PMID:18167406; ISO PMID:23790025
- Jdp2: ISO from CTD PMID:20214788
- Ercc1: ISO PMID:15922480
- Lrrc56: ISO from ClinVar PMID:11150980
- Cblif: ISO from ClinVar PMID:25741868
- Stc2: disease progression, ISO PMID:35693827
- Clec4g: ISO from CTD PMID:28284560
- Ptgs1: ISO from ClinVar PMID:25741868
- Alpk3: ISO from ClinVar PMID:24033266
- Park7: ISO from CTD PMID:21472284
- Aldoc (aldolase, fructose-bisphosphate C): IEP PMID:3830170
- Apoa4: disease progression, ISO PMID:31211449
- Nfkbia: ISO from CTD PMID:22022477 | disease progression, ISO PMID:19797428 | susceptibility, ISO PMID:25223483
- Sec23b: ISO from ClinVar PMID:25741868
- Mbtps2: ISO from CTD PMID:14563831
- Cdca2: ISO from ClinVar; ISO from CTD PMID:28284560
- Aurka: ISO from ClinVar; ISO from CTD PMID:28284560
- Atp6v0a4: ISO from ClinVar PMID:17576681
- Igf2: IEP PMID:17554210; ISO from CTD PMID:12532445 | susceptibility, ISO PMID:16750516
- Foxp1: ISO from ClinVar | treatment, IEP PMID:25156538
- Tmpo: ISO from ClinVar PMID:25741868
- Ttr: IEP PMID:28876464; ISO from ClinVar; ISO PMID:16240287; 1 more | disease progression, ISO PMID:29534342
- Tpp2: ISO from ClinVar PMID:25741868
- Ccn1: ISO from CTD PMID:17699798
- Olfml2b: ISO from CTD PMID:28284560
- Ptch1: disease progression, ISO PMID:22911366 | severity, ISO PMID:18538319
- Tk1: ISO from CTD PMID:28284560
- Cd5l: ISO from CTD PMID:28284560
- Iqgap2: ISO from ClinVar; ISO from CTD PMID:20977743; ISS from MouseDO
- Tslp: ISO from CTD PMID:28284560
- Kif15: ISO from CTD PMID:28284560
- Snrpe: ISO from ClinVar; ISO PMID:21688285
- Epas1 (endothelial PAS domain protein 1): ISO from ClinVar PMID:22992668; ISO from CTD PMID:26735578
- Runx3: ISO PMID:17094378; ISO from CTD PMID:28458013
- Plcg2: ISO from ClinVar PMID:25741868
- Atm: ISO from ClinVar; ISO from CTD PMID:19919837 | exacerbates, ISO PMID:12866955
- Prom1: ISO from ClinVar; ISO PMID:26569409
- Uchl1: ISO from ClinVar; ISO from CTD PMID:18666234
- Prc1: ISO from CTD PMID:28284560
- Spg11: ISO from ClinVar PMID:19466474
- Col4a5: ISO from ClinVar PMID:24033266
- Lyst: ISO from ClinVar PMID:25741868
- Ptpro: ISO from ClinVar PMID:25741868
- Cndp1: ISO from CTD PMID:28284560
- Acaca: ISO from CTD PMID:21147110
- Washc5: ISO from ClinVar PMID:25741868
- Mpzl2: ISO from ClinVar PMID:25741868
- Gli1: ISO from ClinVar; ISO from CTD PMID:26189965
- Tet1: ISO PMID:23671639
- Cps1: ISO from ClinVar PMID:16199547 | disease progression, ISO PMID:30901224
- Dynlrb1: ISO PMID:11750132
- Atrn: ISO from ClinVar PMID:25741868
- Pnkp: ISO from ClinVar PMID:20118933
- Cd40lg (CD40 ligand): ISO PMID:19016771
- Cdkn2c: ISO from ClinVar; ISO from CTD PMID:28284560
- Dnmt3a (DNA methyltransferase 3 alpha): ISO PMID:15885882
- Ccr1: ISO from CTD PMID:16284949
- Cdc45: ISO from ClinVar; ISO from CTD PMID:28284560
- Tnfaip3: ISO PMID:29190981; ISO PMID:32015333 | ameliorates, ISO PMID:26538215 | sexual dimorphism, ISO PMID:27253414
- Manba: ISO from ClinVar PMID:28492532
- Gys2: ISO from CTD PMID:28284560
- Kifc1: ISO from CTD PMID:28284560
- Aldh7a1: ISO from ClinVar | severity, ISO PMID:30901224
- Tedc2: ISO from CTD PMID:28284560
- Mtmr14: ISO from ClinVar PMID:17576681
- Surf1: ISO from ClinVar PMID:10443880
- Apoc4: disease progression, ISO PMID:31211449
- Pfas: IEP PMID:6722784
- Myc: IEP PMID:22076107; ISO from CTD PMID:12029619; ISO PMID:21644509; 1 more | severity, ISO PMID:22434528 | treatment, IDA PMID:22129741
- Upb1: ISO from ClinVar PMID:15385443
- Pkd1l1: ISO from ClinVar PMID:25741868
- Il10: ISO PMID:26890368 | treatment, IDA PMID:23822114
- Fabp5: ISO from ClinVar; ISO from CTD PMID:21472284
- Them4: ISO from CTD PMID:23392203
- Slc38a1: ameliorates, ISO PMID:26389641 | disease progression, ISO PMID:26389641
